microRNA set: GO0016571 histone methylation
Species: Rattus norvegicus
Database: miEAA, miRWalk GO mature

microRNAs (1):
- rno-miR-132-3p
